Organism: Homo sapiens
Source: Enrichr library ARCHS4 Kinases Coexp
Set type: genes whose expression correlates most with the named gene across public RNA-seq samples
Resource: http://amp.pharm.mssm.edu/archs4

Genes (299):
A4GNT, ABCA8, ABCA9, ABLIM1, AC009237.11, AC013461.1, AC027682.1, AC074141.1, AC074338.4, AC090958.5, AC144568.4, ACO2, ACOT11, ACTN2, ADCY5, ADCY6, ADPRHL1, AF011889.5, AK1, AKAP13, ALPK2, ALPK3, ALX3, ANKRD1, ASCL5,
ATP2A2, B4GALNT3, BMS1P3, BMS1P7, BTF3P11, C14orf180, C9orf50, CACNA1C, CACNA2D1, CAND2, CASQ2, CATSPERT, CCDC141, CCNHP1, CDRT15, CERS5, CERS6, CH17-472G23.4, CHRM2, CKMT2, CMYA5, COL21A1, CORIN, CRIP2, CRYAB,
CSDC2, CSPG4P13, CSRP3, CTD-2547E10.6, CTNNA3, CXXC4, DDO, DES, DGKI, DIRAS3, DMD, DMPK, DPY19L2P1, DTNA, DUSP3, DUTP1, EIF5A2P1, ETV1, EXOC6B, F11, F8, FAAH2, FABP3, FBXO40, FHL2,
FHOD3, FILIP1, FITM2, FLNC, FPGT-TNNI3K, FRY, FSD2, GABARAPL1, GCOM1, GFM2, GJA3, GLRA3, GLUD1P6, GLYATL1B, GOT1, GPR42, GPR50, GRIP2, HAND2, HCN4, HEPACAM2, HHATL, HMGB1P45, HRC, HSD3BP5,
HSPB3, HSPB7, HSPB8, IGSF9B, INPP5A, INSYN2A, INTS10, ITGA7, ITGA9, ITGB1BP2, JPH2, KCNIP2, KCNJ4, KCNJ8, KCTD16, KIF13A, KIF26B, KLHL8, KRT18P60, KRT8P24, LAMA2, LARGE1, LDB3, LMO3, LMOD2,
LRRC10, LRRC37A15P, MAP4, MAP4K1, MC4R, MEF2A, MFN2, MLIP, MLYCD, MMP15, MRAS, MTUS2, MUC22, MYH6, MYH7, MYH7B, MYL2, MYL3, MYL4, MYL7, MYL9, MYLK3, MYO18B, MYOCD, MYOM1,
MYOM2, MYOM3, MYOZ2, MYZAP, NAV1, NBEA, NDRG4, NEBL, NEURL1B, NEXN, NKX2-5, NMD3P1, NMRK2, NNT, NPPA, NPPB, NPY6RP, NUTM2D, OBSCN, OPLAH, OR2C3, OR7E154P, PALLD, PALM2AKAP2, PAM,
PCDHB3, PDE1C, PDE3A, PDE4DIP, PDK1, PDK4, PDLIM5, PDZD2, PGAM2, PGAP4, PGBD4P3, PGM5, PINK1, PKP2, PLA2G5, PLCXD3, PLEKHA7, PLN, POLDIP2, POPDC1, POPDC2, PPARGC1A, PPFIA4, PPP1R12B, PPY2P,
PRICKLE1, PRKAA2, PRSS42P, PRSS44P, PRSS45P, PTP4A3, PTPN21, PTPRM, PTPRN2, PXDNL, RBM20, RBM24, RCAN2, RHOQ, RNF150, RNF207, RP11-1036E20.7, RP11-119F19.4, RP11-1221G12.2, RP11-175G14.2, RP11-184J23.2, RP11-32B5.1, RP11-382B18.5, RP11-403P17.5, RP11-415I12.2,
RP11-428L21.2, RP11-505K9.4, RP11-574E24.3, RP11-758N13.3, RP11-810D13.1, RP11-81A22.5, RP11-84A14.6, RP11-864J10.2, RP5-1163L11.2, RPL32P29, RYR2, S100A1, SAMD4A, SCAMP1, SCG3, SCN5A, SGIP1, SH3BGR, SH3GL2, SHISAL2B, SIPA1L2, SLC25A4, SLC27A6, SLC41A1, SLC41A2,
SLC4A3, SLC8A1, SMPX, SMYD1, SMYD2, SNTA1, SORBS1, SORBS2, SPEG, SPHKAP, SRL, SSPN, STOX2, STYXL2, SVIL, SYNDIG1, SYNM, SYNPO, SYNPO2L, SYT9, TACC2, TAS2R13, TBX20, TBX5, TCAP,
TECRL, THBS4, THSD4, TLN2, TMEFF2, TMEM25, TMOD1, TNNC1, TNNI3, TNNT2, TOM1L2, TPM1, TRIM55, TRIM63, TRIOBP, TSPAN9, TTN, TUBA3D, TUSC3, UNC45B, XIRP1, XX-FW81066F1.2, ZBTB47, ZXDB

Set: TNNI3K human kinase ARCHS4 coexpression
